# MCM3AP-AS1 (MCM3AP antisense RNA 1)

Organism: Homo sapiens
Source: LncTarD

Positively regulated targets (7):
- FOXA1 (forkhead box A1): Hepatocellular carcinoma, ceRNA(miR-194-5p), cell proliferation(+);cell cycle(+);apoptosis process(-);colony formation(+);tumor growth(+); Hepatocellular carcinoma, ceRNA(miR-194), cell proliferation(+);cell cycle(-);apoptosis process(-); PMID 30782188, 34907642
- FOXF2 (forkhead box F2): Colorectal cancer, ceRNA(miR-19a-3p), cell proliferation(-);cell migration(-);; PMID 33450091
- FOXK1 (forkhead box K1): Pancreatic cancer, ceRNA(miR-138-5p), cell growth(+);cell metastasis(+); PMID 31830901
- HMGB1 (high mobility group box 1): Osteoarthritis, ceRNA(miR-142-3p), apoptosis process(+); PMID 31836002
- SENP1 (SUMO specific peptidase 1): Colorectal cancer, ceRNA(miR-193a-5p), cell proliferation(+);cell metastasis(+); PMID 33686713
- SPARC (secreted protein acidic and cysteine rich): Papillary thyroid carcinoma, ceRNA(miR-211-5p), cell proliferation(+);cell invasion(+);cell migration(+); PMID 31030335
- VEGFA (vascular endothelial growth factor A): Endometrioid carcinoma, ceRNA(miR-126), cell invasion(+);cell migration(+); PMID 34256796

Negatively regulated targets (3):
- miR-211-5p: Papillary thyroid carcinoma, interact with protein, cell proliferation(+);cell invasion(+);cell migration(+); PMID 31030335
- MIR34A (microRNA 34a): Nasopharynx carcinoma, sponge, apoptosis process(+);cell proliferation(-); PMID 32606969
- MIR455 (microRNA 455): Hepatocellular carcinoma, sponge, cell metastasis(+); PMID 31237446
